OMIM Gene-Disease Associations
Organism: Homo sapiens
Source: Harmonizome
Disease- or phenotype-causing gene mutations for heritable human diseases or phenotypes curated from biomedical publications

myopia, high, with cataract and vitreoretinal degeneration: P3H2
ocular albinism with sensorineural deafness: OASD
alport syndrome, autosomal recessive: COL4A3, COL4A4
mass syndrome: FBN1
spermatogenic failure 6: SPATA16
pituitary acth-secreting adenoma: GNAI2
neuropathy, distal hereditary motor, type va: BSCL2, GARS1
cardiomyopathy, dilated, 1u: PSEN1
abdominal obesity-metabolic syndrome 3: DYRK1B
[sex hormone-binding blobulin circulating level qtl 1]: SXGQTL1
lacticacidemia due to pdx1 deficiency: PDHX
cone-rod retinal dystrophy-2: CRX
craniosynostosis with radiohumeral fusions and other skeletal and craniofacial anomalies: CYP26B1
ectrodactyly, ectodermal dysplasia, and cleft lip/palate syndrome 3: TP63
mental retardation, autosomal recessive 3: CC2D1A
spastic paraplegia 5a, autosomal recessive: CYP7B1
?2,4-dienoyl-coa reductase deficiency: NADK2
hyperinsulinemic hypoglycemia, familial, 4: HADH
{aneurysm, intracranial berry, 9}: ANIB9
mitochondrial myopathy and sideroblastic anemia 1: PUS1
pigment dispersion syndrome: GPDS1
immunoglobulin a deficiency: IGAD1
[skin/hair/eye pigmentation 1, blond/brown hair]: HERC2, OCA2
cardiomyopathy, dilated 1c: LDB3
{lumbar disc herniation, susceptibility to}: COL11A1, THBS2
chronic granulomatous disease due to deficiency of ncf-2: NCF2
immunodeficiency-centromeric instability-facial anomalies syndrome-2: ZBTB24
{hepatic fibrosis susceptibility due to schistosoma mansoni infection}: SM2
short stature with microcephaly and distinctive facies: CRIPT
leukemia-2, t-cell acute lymphoblastic: TAL2
